Organism: Danio rerio
Source: FishEnrichr library GO Biological Process 2018
Set type: genes annotated to a Gene Ontology biological process

Genes (19):
si:dkey-225n22 matn4 col6a3 slc35h1 col12a1b matn1 col12a1a vwa2 col6a2 matn3b col14a1b vwa1 ch1073-291c23 col7a1 si:ch211-106n13 col14a1a matn3a coch col6a1

Gene list: growth plate cartilage chondrocyte differentiation (GO:0003418)
